intermediate stratum of r6Ve
Mus musculus (genes given as human orthologs), Harmonizome dataset Allen Brain Atlas Adult Mouse Brain Tissue Gene Expression Profiles

Set type: tissue
Association: gene-tissue associations by differential expression of gene across tissues
Measurement: gene expression by in situ hybridization

High expression (533):
SCGB3A1, ASB14, TCAIM, FAIM2, C1QBP, GAS2L1, CYP7A1, IGSF23, METTL15, ACAD9, GIMAP1-GIMAP5, PLEKHN1, OR8D4, RECQL4, GGA3, XIRP1, ZNF319, RABGAP1, SLC7A7, JAK3, KLF1, UBE2R2, AZGP1, RPL17, ANKRD27,
RIC3, DDX52, RINL, PLA2G4A, TBC1D15, ZNHIT1, SUSD1, LDAH, ZNF326, FKBP2, BBS2, ZNF654, MAP2K7, MIX23, OGDHL, DNAJC27, CSGALNACT2, GPATCH11, KCND1, MS4A5, ANKRD28, CCDC174, USPL1, TMEM252, SCAPER,
SELENOO, IDH3B, TLR8, SSBP3, RGS9BP, TRMU, SLC10A6, SLC35B3, KLRD1, SMG8, SDR39U1, GATA1, FDX1, IVD, MIA2, TRIM7, IFIT2, NDUFAF7, PRKAR2A, LOC100505478, TBX15, SLC25A40, HAGHL, LIN52, ING1,
ATG3, STAB2, ITPKB, RAB3A, DIS3L, MAP3K4, IFNLR1, LLGL1, OSGIN2, DDX59, ZNF704, NDUFB8, PSMC1, SYMPK, KLHL29, DMXL1, KDM5D, KLHDC9, GTF3C6, FOXO4, THOC7, TMEM253, GAN, ENPP4, KYAT3,
CEP164, TRIM72, ADAMTSL4, SALL4, GPR143, SOX21, ERCC5, TYMS, APOO, MUL1, DMBX1, FANCA, TTC39B, SLC4A8, GPBP1L1, ABCA13, MSGN1, IPMK, AIMP1, SRP68, STAM, TET2, PCDHB1, AARD, KCNK6,
SUCNR1, FBXO11, CLN8, STARD9, GSTM3, ESD, NKRF, FYTTD1, MRPS9, PRKDC, NCCRP1, PDE12, MRPS7, DYNLT5, BCL2L14, MRM1, SNRPN, GLRX3, LAMTOR2, GALNT12, EXOSC1, DMGDH, NDUFB10, MMEL1, KRT222,
ATF4, BCL6B, COG6, HYAL2, SCARF2, PID1, NUDT5, ARHGEF37, MAP1LC3B, YPEL4, TMEM61, ARMCX6, DESI2, APOL2, PSMF1, DDX1, TMEM39A, KRT73, MSH3, SMU1, PM20D1, SNN, PLBD2, BICD1, PRDM11,
UCP3, OTC, GLS2, PSTK, CCDC43, EBAG9, SHC4, KCNJ1, TMPRSS12, PDE7A, TYW2, TMEM208, PSMC2, PARG, LRRC71, KCNJ11, CIAPIN1, FBXL15, VEGFD, VSIG10, TC2N, OSBPL7, LRRCC1, SAE1, BPIFC,
CORO6, RNASEH1, EIF3H, ATG14, DDX10, SEC23IP, KLHDC7A, SLIRP, NSRP1, IGHMBP2, R3HDML, TRIM37, USP20, LEMD3, UHMK1, SH2D3C, GPX2, MRE11, ANGPT4, RNF208, KIFC3, AVL9, PAX8, GANC, MDH1,
PAIP1, LIPE, COPG2, CA5A, ATG2A, PTCD2, C16orf86, FASTKD3, LIPT2, DIPK1A, PLEKHH2, HMGXB3, NCKIPSD, ZBTB49, BEND6, URB2, GORASP2, KLHL12, PRR18, CHRNA1, NPHP3, FSIP2, USP8, RXFP4, ANKRD13D,
ANKRD34B, RTRAF, RIDA, C4orf50, BLOC1S5, SLC25A39, QRSL1, TMCO5A, SLC25A25, GJA3, PBDC1, AGAP1, PRLHR, RNF212, NKIRAS1, FAM135A, TGM6, TTC9C, UQCR10, LMNTD2, CAND1, PPP1CB, PRKAA1, RND2, ERAL1,
PHOX2A, KPNB1, DNAJA2, ODR4, SH2D1B, YPEL1, GADD45GIP1, SVOPL, TPP2, PTH, BOD1L1, PHKG2, TNNI3K, ERCC8, TRMT10C, SLC22A23, FANCM, MAGED1, TRAP1, PCSK7, GLB1L3, CCT2, ISCA2, MOB2, ALDH5A1,
FUT9, TOR2A, MECR, TGFBR3, BOLA1, GMPR, BEND3, TTC38, TLR5, LRPPRC, AUH, MARK1, S1PR4, BICD2, OAT, CUL9, MRPS10, SLC60A2, EPHB2, UFSP2, LY75, ACBD3, RPL28, AGO1, BRS3,
SCRIB, AQP11, AEN, MAVS, STX12, PGP, PIGQ, UNC5A, PIGB, SOX11, ZNF398, PRMT9, C11orf24, MRPL34, TYMP, SCN1A, ZFP3, PLEKHS1, TRMT1L, GSPT1, YJU2B, CCT4, WASHC3, TTN, PYROXD2,
SLC25A3, ARID3A, CFAP97, MISO1, PYROXD1, MRM3, LRBA, PSMC3, DGLUCY, EIF3K, TIMM9, TUBB1, SF3A3, PRSS36, ZNF169, RNF220, EFCAB11, NDUFB5, EXOC6B, MKNK2, DRG1, NIPA1, TICRR, PKD2L1, CRPPA,
KAT5, SCX, TRPV6, TMTC3, KCNA3, XKR6, GATC, DDX47, SORL1, NEK9, TMEM250, CLCN6, ECM1, DCAF8, DMAC2, SPAG4, EIF2A, MRPL37, RP1, HMX1, LRRC3C, PCYT1B, PPIP5K2, FUCA2, FST,
DDX11, AP1G1, MPC1, PPHLN1, PRPF18, KIF26B, CLEC6A, MRPL20, RANBP10, LSP1, MARCHF10, MRS2, EVPL, XIAP, MID1, RND1, NKPD1, LIN54, ST3GAL1, RASSF4, PTRHD1, STRA13, RANBP3, DHX37, NPRL3,
PIK3CB, RD3, GLRA4, SYNCRIP, FOXR1, SGCB, NDUFAB1, MVB12B, AMPD2, GUCY1A2, PAX2, GAS6, DEXI, FNDC5, OR10J5, MCF2, HS6ST1, PLAAT5, ZNRF4, NDUFA3, SRP19, RASSF5, SS18L2, KIAA0753, ZNF804B,
SNUPN, ALG1, EEF1E1, SIK3, GTPBP3, E4F1, KIF5A, WDR70, IFNG, RPP14, TONSL, ZBTB7A, EIF3J, POFUT2, UMODL1, CS, ARHGAP15, NUDCD1, UBE2M, HAS3, DNMT3B, ODF1, SLC30A9, UBE2N, ZNF707,
SPATA33, COXFA4, PTGR2, KLHDC10, TTBK2, COG7, SUCLA2, PGS1, HELQ, TCIRG1, DCUN1D4, SEPTIN2, NICN1, RHOV, CATSPER2, WDR73, ZNF800, CHMP3, SLC10A3, PDZD7, WARS1, SFMBT1, SLBP, TSTD1, EEA1,
IARS2, LRRC14, PIP5KL1, CNNM2, APLP1, SERINC1, MRPL4, MTERF3, PNPO, KCNH2, SHARPIN, NFE2L1, DYNLT3, BDP1, TMEM69, TEDC1, MMRN2, KPLCE, ZFP1, DUSP28, ARMCX5, YRDC, TRAPPC8, DDX21, CFDP1,
NT5C3A, FHDC1, SLC16A1, TMEM184C, COQ6, SYT3, COLEC10, SALL1

Low expression (334):
LYPLAL1, INPP1, MISP, XPO1, RGS1, RAD51AP1, HOXC12, CD300E, ARG1, NXPH3, FOXH1, SERPINA1, LRRC18, SNX24, NOX4, GIN1, LSM6, OR52I2, LIPG, P3H3, PLAC1, XRCC2, AMBN, SPINDOC, CBX2,
MGAT1, NEMP1, PDE6A, LSM11, CCNG1, FGD6, NFU1, PDZD11, PELI1, KRI1, SHTN1, GNMT, UCMA, E2F1, SYPL2, SH3BP2, GATA2, MCM3, TMEM144, TOMM6, LECT2, ETV4, POLR3H, SQOR, GFPT2,
LHX2, FAT4, CYRIA, NOP16, MLF2, RFC3, CUL2, PLA2G10, RBP4, TNRC18, ARHGAP1, RAD54B, NECAP2, EEPD1, POLE2, RAB5C, LRRC40, RNF144B, ESM1, LAP3, PIP5K1B, ITM2B, ACO1, FGG, ENOX1,
LYSMD3, SYT1, MTMR9, RNASE4, B3GNT3, MID1IP1, NUPR1, CYP7B1, REEP3, PLXNC1, MYLIP, SMC4, MTERF4, SERPINA10, METTL22, TSPAN10, ZSCAN20, CARM1, TMEM95, POLR1G, FERMT1, DAPK2, USF1, PLOD2, LSM2,
PRSS23, CTNND1, TMEM168, ZMAT5, ELMO2, TTC8, BHLHA15, MTG2, METAP2, ANO9, SNX11, OR4K2, CDK7, FBP2, THAP1, CLDN8, SMC5, SLC16A13, NECTIN2, RPL11, SSR3, VMA22, CCSAP, UHRF1, LLGL2,
ZC3H10, SLC1A2, SSX2IP, DNASE1L3, DSG1, CXCR1, ZNF22, NCAPH, MCOLN2, TGFB1I1, AQP3, RASL11A, SELL, NUP107, CINP, EBP, RARS2, GPR26, BDKRB1, ADAM29, RNPC3, SLC6A6, PIP5K1A, ZSWIM1, SPTLC3,
VSIR, LHX6, KDM3A, TLCD4, TBC1D10A, EXOC3L4, PIERCE2, CLDN18, GDF6, DGKG, SGCE, TOM1, WDR64, MTPN, KRT8, LMO2, TENM4, ALG3, C19orf25, THAP2, PLB1, MED29, CDCA3, MUC13, ZHX2,
MANSC4, FRMPD2, HP, TMOD1, DCDC2, IGFBP1, CAV3, MAP7D3, CCN4, POU2F1, CYYR1, CUL7, DYNLT4, SLC3A1, RASSF9, CRY2, B3GALNT1, ZPR1, MYOM3, USP24, WIPF2, LYRM9, TRIM47, GBP7, NRAP,
TSPAN14, CYP26A1, MBL2, UNK, DCAF12L2, E2F2, HSD17B4, TOR4A, LRRC25, PLEKHA4, MATN4, LYRM2, OR4D6, SLC7A11, PNPLA1, RFLNB, EIF4EBP2, CMIP, SERPINI2, STAT5B, LLPH, REEP2, WDR5, TRDN, GPR132,
ASPN, HERC1, SKA2, SSTR4, OR11L1, PLA2G3, SLC25A38, ETV5, VASH1, MOV10, EFHD1, SPP2, OR13D1, LRRK2, SLC17A4, RPE, ILK, GCK, CORO1A, PAN3, CEMIP, ZDHHC6, TOP2A, CSTF3, TAFA3,
SYTL4, PLA2G15, FLI1, TXNDC11, MAJIN, IFT57, SLC17A9, FBLIM1, SDS, APOBEC3B, CYP20A1, RASSF1, LIF, VMAC, ATP6V0A4, DCTN2, RYR1, WIPF1, RAD51D, SNRNP70, BHLHA9, ANAPC16, SDCCAG8, NUP88, SLC68A1,
PLEKHG5, LZTS3, SLC46A3, PODNL1, SELENOK, OCIAD2, EGR1, NFIX, ACADVL, POLR2D, ALAS1, INTS8, ARSI, MAGEH1, CNFN, UGT1A3, GLDC, TM4SF4, FOS, RSPO2, NR3C1, LYG1, PPP1R9B, AIRIM, STK32B,
STXBP2, CSNK2A1, AGXT, CDCA5, CTDSPL, AUP1, DUOXA1, MFAP2, CIMIP5, TMEM174, MYH13, FGD2, GRHL1, PGM2L1, CXCL12, MACROH2A1, RFX3, DPF1, EIF3M, SESN2, CXCL17, KPTN, KAT2A, POU4F3, NCKAP5,
ARX, APPBP2, GET4, ZIC2, LPCAT3, HOXA3, RPAP2, PITX2, CBR3
